Disease: Chagas disease
Species: Drosophila melanogaster
Database: Alliance of Genome Resources disease annotations
Description: A trypanosomiasis that is a tropical parasitic disease caused by the flagellate protozoan Trypanosoma cruzi, which is transmitted to humans and other mammals by an insect vector, the blood-sucking assassin bugs of the subfamily Triatominae (family Reduviidae), most commonly species belonging to the Triatoma, Rhodnius, and Panstrongylus genera. The symptoms include fever, fatigue, body aches, headache, rash, loss of appetite, diarrhea, vomiting, swelling of the eyelids and myocarditis.
Identifier: DOID:12140
Synonyms: American trypanosomiasis; Chagas' disease with digestive system involvement; Chagas' disease with nervous system involvement; Chagas' disease with other organ involvement; South American trypanosomiasis
Parent terms: is a trypanosomiasis
Evidence codes: IEA electronic annotation

Associated genes (3):
- CG8112 (uncharacterized protein): implicated via orthology, IEA based on SOAT1 (Hsa)
- Hsp110 (Heat shock protein 110): implicated via orthology, IEA based on HSPA4 (Hsa)
- mAChR-A (muscarinic Acetylcholine Receptor, A-type): implicated via orthology, IEA based on CHRM2 (Hsa)
